Organism: Homo sapiens
Source: KEA3, The Kinase Library library
Content: substrates predicted from peptide-array kinase motifs

Predicted substrates (762):
ABCC1, ABCC3, ABI1, ACIN1, ACOT7, ACSS2, ACTR10, ADCY6, AFDN, AGAP2, AGO2, AHDC1, AJM1, AKAP11, AKAP13, AKAP6, AKNA, ALDH1A3, ALDH7A1, ALOX5, AMPD2, ANK3, ANKHD1, ANKRD11, ANKRD17,
ANKRD33B, ANKRD34A, ANKRD34B, ANXA2, APC, APC2, AQP2, AR, ARFGEF2, ARHGAP11A, ARHGAP19, ARHGAP21, ARHGAP23, ARHGAP29, ARHGEF12, ARHGEF17, ARHGEF18, ARHGEF2, ARHGEF26, ASAP2, ASH1L, ASPHD1, ASXL2, ATAD2, ATP2B1,
ATP8A2, AURKB, BAIAP2L1, BAZ1A, BCAS1, BCKDK, BCL2L11, BCL9L, BLTP1, BLTP2, BMP2K, BMPER, BOD1L1, BRD1, BRWD3, C2CD5, CABLES1, CACNA1H, CAMKK1, CAMSAP1, CAMSAP2, CARMIL2, CASKIN2, CASP9, CBARP,
CCDC120, CCDC69, CCDC88A, CCDC91, CCM2, CCR7, CCSAP, CD22, CDC25B, CDC42BPA, CDC42EP3, CDCA2, CDK12, CDK13, CDK16, CDK17, CDK18, CDKN1A, CELSR3, CENPF, CEP128, CEP131, CEP170, CEP170B, CEP250,
CEP295, CEP72, CFTR, CGNL1, CHERP, CHKB, CHMP1A, CLIP4, CLK1, CLK2, CLK3, CLK4, CLVS2, CNNM4, CNOT12, CNTROB, COBLL1, COPS6, CORO7, CRHR1, CRTC3, CRYAB, CTDP1, CTNND1, CUX1,
CWC22, CYLD, DAB2IP, DACT3, DAP3, DDX20, DENND2B, DENND4C, DENND5B, DEPDC5, DFFA, DGKB, DGKZ, DLC1, DLG5, DLGAP4, DMD, DMTN, DMXL1, DMXL2, DNAJC7, DNAJC8, DOCK1, DOCK2, DOCK7,
DOCK9, DONSON, DOP1A, DOP1B, DOT1L, DPH7, DRD3, DSN1, DSP, DST, DTNBP1, DUOX1, DUS3L, DUSP11, DYNC1H1, EDC3, EEFSEC, EHBP1, EHBP1L1, EI24, EIF2B4, ELFN1, ELFN2, ELL, ENAH,
EP300, EP400, EPB41L1, EPB41L4A, EPPK1, EPRS1, EPS8, EPS8L2, ERBIN, ESYT1, ETHE1, ETV1, ETV5, EVL, EXOC2, EXOC3L4, EXPH5, FAM110A, FARP2, FASN, FBXW7, FERMT3, FGD1, FGFR4, FHIP1B,
FHOD3, FILIP1L, FOXM1, FOXO1, FOXO3, FOXO4, FRMD8, FRMPD3, GAB2, GANAB, GEMIN2, GEMIN5, GIGYF1, GIGYF2, GIT2, GLI1, GLI2, GOLGA2, GOLGA3, GOLGA8H, GOLGA8J, GOLGA8K, GOLGA8M, GOLGA8T, GOLM1,
GPBP1L1, GPR15, GPR161, GPR174, GPR183, GPRIN3, GRAMD1B, GRIN1, GRIN2A, GRIN2B, GRK7, GTF3C1, GTSE1, HBP1, HCFC2, HCN1, HDAC4, HEATR6, HECTD1, HECTD4, HECW2, HIVEP1, HIVEP2, HIVEP3, HMOX1,
HNF4A, HNRNPA0, HNRNPC, HOOK1, HOXB6, HPRT1, HRH1, HSD17B11, HSF1, HSPB1, HSPB6, HTATSF1, HUWE1, IFT54, IKZF4, IL16, ILDR1, INCENP, INF2, INPP5D, INPP5E, IQGAP3, IRAG1, IRS1, IRS4,
ISYNA1, ITGB4, ITPKB, ITPR1, ITPR2, ITPR3, ITPRID2, IWS1, JPH3, JPT1, KANK2, KANK4, KANSL1, KAT6A, KCNA1, KCNK2, KCNK3, KCNK9, KCNMA1, KCNN2, KCNQ1, KDM5A, KIAA1614, KIAA1671, KIDINS220,
KIF19, KIF1C, KIF21A, KIF23, KLC2, KLC3, KLC4, KMT2A, KMT2C, KRTCAP3, KSR1, KSR2, LATS2, LBR, LEMD2, LIG3, LIMCH1, LIMD1, LLGL2, LMO7, LMOD1, LPCAT2, LRFN4, LRPAP1, LSP1,
LSR, LTF, LYST, MACF1, MAD1L1, MADD, MAGI3, MAP1S, MAP2, MAP2K4, MAP3K12, MAP3K5, MAP3K6, MAP4K1, MAP4K5, MAPK8IP2, MAPKAP1, MARCHF7, MAST2, MAST4, MATR3, MBP, MCF2L, MCM8, MCTP2,
MED1, MED24, MELK, METTL22, MEX3A, MEX3C, MFN2, MICAL1, MICAL3, MIDEAS, MIIP, MINDY4, MISP, MKI67, MKNK1, MLF1, MLPH, MMACHC, MON1A, MORC3, MPP1, MRPL34, MRTFA, MS4A1, MTCH1,
MTCL1, MTCL2, MTMR12, MTSS1, MTSS2, MTUS1, MVD, MYCBP2, MYCT1, MYLK, MYO10, MYO1C, MYO1E, MYO1G, MYOM2, MYOM3, NAB1, NADK, NAV1, NAV2, NAV3, NBEAL2, NBN, NBR1, NCAPH,
NCF1, NCKIPSD, NCOA3, NCOA7, NCOR1, NEDD4, NEK4, NEO1, NET1, NGDN, NHSL2, NHSL3, NIFK, NIN, NKTR, NLRC4, NOSIP, NR2C1, NSMF, NT5C, NTHL1, NUF2, NUMA1, NUMB, NUMBL,
OBSCN, OGT, OSBPL3, OSBPL5, OTUD7B, PABIR1, PAGE2, PAK5, PANK2, PARD3, PARD3B, PARN, PARP10, PARP8, PASK, PBRM1, PCDH7, PCF11, PCIF1, PCNX1, PCYOX1, PDE1B, PDE3A, PDE3B, PDE4D,
PDE7A, PEAR1, PFAS, PFKFB2, PFKFB3, PFKP, PGK1, PHACTR2, PHACTR4, PHF14, PHF3, PHKB, PHLPP2, PHRF1, PIGX, PIK3R5, PITPNM2, PITPNM3, PKLR, PKP2, PLCL1, PLEC, PLEKHA1, PLEKHA2, PLEKHA6,
PLEKHG2, PLEKHG3, PLEKHH1, PLEKHM1, PLIN1, PLIN5, PLK4, PLPBP, PLPP7, PML, PNKD, PNPLA6, PNPLA7, POLR1E, PPFIBP1, PPM1H, PPP1R12A, PPP1R12C, PPP1R16B, PPP1R3D, PPP1R3G, PPP2R3A, PPP4R1, PRDX2, PREX1,
PRICKLE2, PRKAG3, PRKAR2A, PRKAR2B, PRKD2, PROSER2, PROX1, PRPF38B, PRR14L, PRRC2B, PRRC2C, PRRG4, PSMB10, PSRC1, PTGER4, PTGFRN, PTK2, PTOV1, PTPDC1, PTPN12, PTPN3, PTPN7, PTPN9, PXK, PYGB,
PYGL, PYGM, QTRT2, R3HDM1, RAB11A, RAB11B, RAB25, RAB44, RABEP1, RABGEF1, RAF1, RALA, RALGAPA2, RALY, RAP1GAP2, RAPGEF6, RARG, RASA4, RASA4B, RASAL3, RASD2, RASGRF1, RASGRP2, RASSF1, RAVER1,
RBBP8NL, RBM15, RBM28, RBM34, RBM7, RECQL4, REM1, REPS1, RETREG1, RFX7, RGS18, RHBDF1, RHBDF2, RIC1, RIMS3, RIN1, RIPK1, RIPOR2, RMI1, RPH3A, RPL18A, RPL27A, RPL34, RPS19BP1, RPS6,
RPS6KA1, RPS6KA2, RPS6KA3, RPS6KA5, RPTOR, RRP12, RRP1B, RSBN1, RSF1, RSRC2, RTN3, RTN4, RUNDC3A, RYR2, SACK1B, SACK1E, SACK1G, SALL3, SAMD4A, SAMD4B, SAMM50, SASH1, SASH3, SAXO6, SBSPON,
SCAF1, SCAMP2, SCLT1, SCYL3, SELENON, SEPTIN1, SETD2, SGO2, SH2B2, SHANK1, SHE, SHMT2, SHROOM4, SIPA1L1, SIPA1L3, SKIC2, SLC12A6, SLC20A1, SLC20A2, SLC39A6, SLC45A4, SLC9A1, SLC9A4, SMPD3, SMPD4,
SNRK, SNTA1, SNX1, SNX2, SNX33, SNX6, SON, SOWAHA, SPATS2, SPECC1L, SPEG, SPR, SPRED2, SRC, SRCIN1, SRGAP2, SRMS, SRRM1, SRRM2, SRSF10, SRSF12, SRSF2, SRSF7, SSH1, SSH3,
SSTR1, STAMBP, STIMATE, STIMATE-MUSTN1, STK11, STXBP5, STYX, STYXL2, SUCO, SUPT16H, SYDE1, SYK, SYMPK, SYN1, SYNE2, SYNGAP1, SYNM, SYNRG, TACC2, TAF7, TAGAP, TASOR, TASOR2, TBC1D1, TBC1D14,
TBC1D25, TBC1D30, TBC1D4, TBC1D9B, TCAP, TESPA1, TEX2, TFAP2A, TFB1M, THRAP3, THUMPD1, TICRR, TIMM44, TJP2, TJP3, TLR4, TMC5, TMEM131, TMEM163, TMEM200A, TMEM201, TMEM217, TMEM45A, TMEM63B, TMX1,
TMX2, TNNI3, TOPORS, TPR, TRA2A, TRA2B, TRAF6, TRAK1, TRAPPC10, TRERF1, TRIM33, TRIM7, TRMT5, TRPM2, TRRAP, TSC2, TUBB1, TUSC2, UBE2J1, UBE2O, UBR4, UBR5, ULK1, USP21, USP24,
USP37, USP4, USP40, USP8, UTP20, UVRAG, VEPH1, VGLL4, VIM, VPS13C, WDHD1, WDR81, WNK4, WWTR1, XAF1, XPO1, YAP1, YJU2B, ZBTB11, ZBTB21, ZC3H18, ZC3HC1, ZDHHC5, ZFC3H1, ZFP36L1,
ZFP64, ZFYVE9, ZNF337, ZNF384, ZNF516, ZNF556, ZNF592, ZNF639, ZNF652, ZNF687, ZSCAN29, ZZEF1

Kinase: MAPKAPK5 (MAPK activated protein kinase 5)
